rRNA (adenine-N6,N6-)-dimethyltransferase activity
Candida albicans SC5314, Gene Ontology annotations

Catalysis of the dimethylation of two adjacent adenine residues in a rRNA, using S-adenosyl-L-methionine as a methyl donor.

Identifier: GO:0000179
Synonyms: 18S rRNA dimethylase activity; dimethyladenosine transferase activity; S-adenosylmethionine-6-N', N'-adenosyl(rRNA) dimethyltransferase activity
Parent terms: is a N-methyltransferase activity; is a rRNA (adenine) methyltransferase activity
Aspect: molecular function
Evidence codes: IBA biological aspect of ancestor; IEA electronic annotation

Genes annotated directly (1):
- DIM1 (putative dimethyladenosine transferase): enables, IEA; IBA
